Organism: Homo sapiens
Source: Comparative Toxicogenomics Database

Therapeutic target genes (2):
- CSF2 (colony stimulating factor 2): PMID 12221670, 9885444
- CSF3 (colony stimulating factor 3): PMID 10544668, 10629575, 15863969, 1642096, 16553037

Marker or mechanism genes (6):
- CSF3 (colony stimulating factor 3): PMID 10544668, 10629575, 15863969, 1642096, 16553037
- TERT (telomerase reverse transcriptase): PMID 15814878
- IFNG (interferon gamma): OMIM 609135
- PRF1 (perforin 1): OMIM 609135
- SBDS (SBDS ribosome maturation factor): OMIM 609135
- NBN (nibrin): OMIM 609135

Disease: Anemia, Aplastic
Identifier: MESH:D000741
